# positive regulation of respiratory burst

Organism: Gallus gallus
Source: Gene Ontology annotations
Aspect: biological process
Evidence codes: IEA electronic annotation

Any process that increases the rate frequency or extent of a phase of elevated metabolic activity, during which oxygen consumption increases; this leads to the production, by an NADH dependent system, of hydrogen peroxide (H2O2), superoxide anions and hydroxyl radicals.

Genes annotated directly (2):
- INSR (insulin receptor): involved in, IEA
- JCHAIN (joining chain of multimeric IgA and IgM): involved in, IEA

Identifier: GO:0060267
Parent terms: is a positive regulation of metabolic process; is a regulation of respiratory burst
Regulates: positively regulates respiratory burst
